Organism: Homo sapiens
Source: DSigDB
Evidence: text mining of abstracts

Genes named with it (2):
- ADA (adenosine deaminase): PMID 21624616, 23852874, 24076575, 22086524, 23280131, 23280131
- TAF8 (TATA-box binding protein associated factor 8): PMID 22644645, 22571765, 21242742, 23873956, 21463108

Compound: 2'-deoxyadenosine
